positive regulation of anterior/posterior axon guidance
Caenorhabditis elegans, Gene Ontology annotations

Any process that activates or increases the frequency, rate or extent of anterior/posterior axon guidance.

Identifier: GO:1905488
Synonyms: positive regulation of anterior-posterior axon guidance; positive regulation of anterior/posterior axon pathfinding; up regulation of anterior-posterior axon guidance; up regulation of anterior/posterior axon guidance; up regulation of anterior/posterior axon pathfinding; up-regulation of anterior-posterior axon guidance
Parent terms: is a positive regulation of axon guidance; is a regulation of anterior/posterior axon guidance
Regulates: positively regulates anterior/posterior axon guidance
Aspect: biological process
Evidence codes: IGI genetic interaction; IMP mutant phenotype

Genes annotated directly (15):
- unc-5 (Netrin receptor unc-5): involved in, IGI with nid-1 (happens during ventral cord development; occurs in AVG) PMID:27116976; IMP (happens during ventral cord development; occurs in AVG) PMID:27116976
- cwn-1 (Protein Wnt-1): involved in, IGI with egl-20 PMID:16516839
- unc-31 (Calcium-dependent secretion activator): involved in, IGI with nid-1 (happens during ventral cord development; occurs in AVG) PMID:27116976
- unc-64 (Syntaxin-1A homolog): involved in, IGI with nid-1 (happens during ventral cord development; occurs in AVG) PMID:27116976
- unc-104 (Kinesin-like protein unc-104): involved in, IGI with nid-1 (happens during ventral cord development; occurs in AVG) PMID:27116976; IMP (happens during ventral cord development; occurs in AVG) PMID:27116976
- mom-5 (Protein mom-5): involved in, IGI with mig-1 PMID:16516839
- ida-1 (Receptor-type tyrosine-protein phosphatase-like ida-1): involved in, IGI with nid-1 (happens during ventral cord development; occurs in AVG) PMID:27116976
- unc-6 (Netrin unc-6): involved in, IGI with nid-1 (happens during ventral cord development; occurs in AVG) PMID:27116976; IMP (happens during ventral cord development; occurs in AVG) PMID:27116976
- cab-1 (Protein cab-1): involved in, IGI with nid-1 (happens during ventral cord development; occurs in AVG) PMID:27116976
- lin-18 (Inactive tyrosine-protein kinase RYK): involved in, IGI with mig-1 PMID:16516839
- mig-1 (Frizzled-4): involved in, IGI with mom-5 PMID:16516839; IGI with lin-18 PMID:16516839
- nid-1 (Nidogen): involved in, IGI with ida-1, aex-3, unc-64, unc-104 (happens during ventral cord development; occurs in AVG) PMID:27116976; IMP (happens during ventral cord development; occurs in AVG) PMID:27116976
- egl-20 (Protein Wnt): involved in, IGI with cwn-1 PMID:16516839
- rab-3 (Ras-related protein Rab-3): involved in, IGI with nid-1 (happens during ventral cord development; occurs in AVG) PMID:27116976; IMP (happens during ventral cord development; occurs in AVG) PMID:27116976
- aex-3 (MAP kinase-activating death domain protein): involved in, IGI with nid-1 (happens during ventral cord development; occurs in AVG) PMID:27116976; IMP (happens during ventral cord development; occurs in AVG) PMID:27116976
